polyuridylation-dependent mRNA catabolic process
Dictyostelium discoideum, Gene Ontology annotations

The chemical reactions and pathways resulting in the breakdown of a messenger RNA (mRNA) molecule, initiated by the enzymatic addition of a sequence of uridylyl residues (polyuridylation) at the 3' end of the target mRNA.

Identifier: GO:1990074
Parent terms: is a mRNA catabolic process; is a modification-dependent macromolecule catabolic process; is a mRNA destabilization
Aspect: biological process
Evidence codes: IBA biological aspect of ancestor; IEA electronic annotation

Genes annotated directly (4):
- DDB_G0271962 (hypothetical protein): involved in, IBA
- DDB_G0278757 (hypothetical protein): involved in, IEA
- DDB_G0281431 (hypothetical protein): involved in, IBA
- DDB_G0278425 (hypothetical protein): involved in, IBA
